microRNA set: NONHSAG011674
Species: Homo sapiens
Database: miEAA, NPInter precursor

microRNAs (1):
hsa-mir-107
